KLF4-19796622 (part 2 of 2)
Mus musculus, Enrichr library ESCAPE

Study: PMID:19796622
Set type: gene sets from embryonic stem cell studies: binding targets, perturbation responses, interactions and screen hits
Resource: http://www.maayanlab.net/ESCAPE/

Up-regulated or higher, continued:
Tmprss6 Tmsb10 Tmsb15a Tmub1 Tnc Tnfaip6 Tnfaip8l2 Tnfaip8l3 Tnfrsf12a Tnfrsf13b Tnfrsf18 Tnfrsf21 Tnfrsf8 Tnfsf18 Tnfsf9 Tnik Tnnc1 Tnni1 Tnnt2 Tns4 Tob1 Tpbg Tpbgl Tpcn1 Tph1
Tph2 Tpk1 Tpo Tppp3 Tprn Tpsg1 Tpst2 Trabd2b Traf3ip2 Traf5 Trak2 Tram1l1 Trank1 Trappc1 Trarg1 Trav13-5 Treml2 Trex1 Tril Trim16 Trim25 Trim29 Trim38 Trim43a Trim43b
Trim47 Trim55 Trim68 Trim7 Trim8 Trnp1 Trpa1 Trpc6 Trpm1 Trpm6 Trpt1 Trpv4 Trpv5 Tsc22d1 Tsc22d4 Tsen54 Tsga8 Tshb Tshz1 Tsks Tslrn1 Tspan1 Tspan14 Tspan17 Tspan32
Tspan8 Tstd3 Ttc22 Ttc28 Ttc39c Ttc9 Ttc9b Ttll13 Ttll3 Ttll6 Ttll9 Ttyh2 Tuba3b Tuba8 Tubal3 Tubb2a Tubb3 Tubg2 Tuft1 Tulp1 Tunar Tut7 Twnk Txlnb Txnrd3
Uap1 Uba2 Ubash3b Ube2dnl1 Ube2q2l Ube2ql1 Ubr4 Ubtfl1 Ubxn2a Ucp1 Ufsp1 Ugt1a5 Ugt2b38 Uhmk1 Ulk4 Unc13a Unc45b Uox Upk1a Upk3b Upk3bl Upp2 Usf2 Usp10 Usp12
Usp15 Usp17la Usp17lb Usp17lc Usp17ld Usp45 Usp46 Usp53 Usp54 Usp9y Utp14b Uts2 V1RA3 Vangl1 Vasp Vat1l Vav1 Vav3 Vax1 Vax2 Vcf1 Vdac1 Vegfa Vgll3 Vgll4
Vill Vit Vmn1r192 Vmn1r199 Vmn1r227 Vmn1r239-ps Vmn2r42 Vnn1 Vopp1 Vps37d Vps54 Vstm2b Vstm2l Vstm5 Vtcn1 Vwa5b2 Wdfy4 Wdr45 Wdr5 Wdr6 Wdr72 Wdr91 Wfdc1 Wfdc10 Wfdc12
Wfdc15a Wfikkn1 Wif1 Wnk1 Wnk2 Wnt10a Wnt10b Wnt11 Wnt2 Wnt2b Wnt3a Wnt6 Wnt7a Wnt7b Wnt9a Wsb1 Wscd2 Wwtr1 Xaf1 Xiap Xkr7 Xlr4a Xlr4c Ypel2 Zan
Zbtb10 Zbtb32 Zbtb43 Zbtb44 Zbtb46 Zbtb5 Zbtb7a Zbtb7b Zbtb7c Zc3h12a Zc3h6 Zcchc17 Zcchc24 Zcrb1 Zdhhc15 Zdhhc18 Zdhhc22 Zeb1 Zfhx2 Zfp169 Zfp202 Zfp207 Zfp296 Zfp352 Zfp353-ps
Zfp383 Zfp422-ps Zfp503 Zfp516 Zfp551 Zfp560 Zfp59 Zfp607b Zfp689 Zfp697 Zfp703 Zfp704 Zfp78 Zfp781a Zfp820 Zfp827 Zfp874a Zfp949 Zfpm1 Zfyve26 Zg16 Zim1 Zkscan2 Zmiz1 Zmiz1os1
Zmym6 Znrf1 Znrf4 Zp3 Zpbp Zranb1 Zrsr2-ps1 Zscan5b Zxdb

Down-regulated or lower (2164):
1110002L01Rik, 1500004F05Rik, 1600014C23Rik, 1700010K24Rik, 1700014B07Rik, 1700016F12Rik, 1700024G13Rik, 1700037C18Rik, 1700067K01Rik, 1700069L16Rik, 1700086O06Rik, 1700086P04Rik, 1700113A16Rik, 1700121N20Rik, 1700123M08Rik, 1700126G02Rik, 1810007D17Rik, 1810014B01Rik, 1810024B03Rik, 2010010I01Rik, 2010016I18Rik, 2010204K13Rik, 2010205J10Rik, 2210039B01Rik, 2210409E12Rik,
2310010J17Rik, 2310040G24Rik, 2310047D07Rik, 2310047K21Rik, 2310057B04Rik, 2410080I02Rik, 2610021A01Rik, 2610300M13Rik, 2610301H18Rik, 2610307P16Rik, 2610528J11Rik, 2700033N17Rik, 2810403D21Rik, 2810408A11Rik, 2810459M11Rik, 2900041M22Rik, 3100002H09Rik, 3110021A11Rik, 3110083C13Rik, 3110099E03Rik, 4632404H12Rik, 4632427E13Rik, 4732490B19Rik, 4833413E03Rik, 4833414E09Rik,
4833422M21Rik, 4833447P13Rik, 4921531C22Rik, 4930405A21Rik, 4930405N21Rik, 4930412M03Rik, 4930421J07Rik, 4930426D05Rik, 4930447C04Rik, 4930453N24Rik, 4930503L19Rik, 4930515G01Rik, 4930519D14Rik, 4930522L14Rik, 4930526I15Rik, 4930533B18Rik, 4930535I16Rik, 4930555A03Rik, 4930555G01Rik, 4931414P19Rik, 4931430N09Rik, 4931440P22Rik, 4932412D23Rik, 4933404O12Rik, 4933412E12Rik,
4933429H19Rik, 4933431E20Rik, 4933440N22Rik, 5031434O11Rik, 5230400M03Rik, 5430411C19Rik, Grp, 5530601H04Rik, 5730405O15Rik, 5730408K05Rik, 5730510P18Rik, 5830411K21RIK, 5830428M24Rik, 5830433I10Rik, 6030487A22Rik, 6330549D23Rik, 6430503K07Rik, 6430571L13Rik, 9130002K18Rik, 9130007G19Rik, 9130008F23Rik, 9130209A04Rik, 9130401L11Rik, 9230110I02Rik, 9330133O14Rik,
9430019C24Rik, 9430041J12Rik, 9430069I07Rik, 9430083A17Rik, 9530039L23Rik, 9530046B11Rik, 9530091C08Rik, 9630014M24Rik, 9630029G12Rik, 9630045H20Rik, 9830144P21Rik, 9930014A18Rik, A230083N12Rik, A2m, A330017A19Rik, A330075M08Rik, A330094K24Rik, A430042E23Rik, A630012P03Rik, A630034I12Rik, A630089N07Rik, A730061H03Rik, A730089K16Rik, A830018L16Rik, A830052D11Rik,
A930006K02Rik, A930007I19Rik, A930024E05Rik, A930025A13Rik, Aadac, Aadat, Aasdh, Aass, AB041803, Abat, Abca4, Abcc1, Abcc4, Abcg2, Abi2, ABP1, Acaca, Acap1, Acot1, Acoxl, Acp6, Acsl4, Acsl5, Acss1, Actl10,
Actn3, Actr3b, Acvr2a, Acy1, Adam19, Adamts19, Adamts5, Adamtsl1, Adap2, Adcyap1r1, Adgrg4, Adgrl1, Adgrv1, Adipoq, Adk, Adm2, Adprm, Aff1, Aff3, Aff4, Agbl2, Agbl5, Aggf1, Agpat4, Agrn,
Agrp, Ahr, AI428936, AI504432, AI597468, Aifm3, Aire, Ajuba, AK129341, Akap10, Akap11, Akap14, Akap19, Akap9, Akr1b8, Akt3, Aldh3b1, Aldh7a1, Alg13, Alkal1, Alox12e, Alox15, Alox5, Alpk3, Amd2,
Amdhd1, Amer2, Amfr, Amot, Amy1, Angpt2, Ankra2, Ankrd34a, Ankrd45, Ankrd6, Anxa11, Aoc3, Aopep, Ap1s2, Ap1s3, Ap4s1, Ap5b1, Apln, Apobec3, Apof, Apol8, App, Aptx, Aqp11, Areg,
Arfgef3, Arhgap18, Arhgap24, Arhgap29, Arhgap4, Arhgef10, Arhgef16, Arhgef18, Arhgef28, Arhgef3, Arhgef9, Arid1b, Arid3b, Arid5b, Arl4a, Arl4c, Armcx1, Armcx2, Armcx4, Arnt2, Arpp21, Arrdc3, Arsa, Art1, Art5,
Artn, Asb1, Asb4, Ascl1, Ascl2, Asxl1, Asxl3, Atad5, Atcay, Atg16l2, Atoh1, Atp10a, Atp11c, Atp12a, Atp1a4, Atp8a1, Atp8b3, Atxn7l1, AU015791, AU018797, AU020206, Aurkc, Avpi1, AW209491, Awat2,
AY074887, Azin1, B130006D01Rik, B130040O20Rik, B230208H11Rik, B230317F23Rik, B230325K18Rik, B230340J04Rik, B3gnt5, B3gnt7, B430319G15Rik, B4galt2, B830004H01Rik, B830012L14Rik, Bace1, Bach2, Bag2, Bbip1, BC004004, BC013529, BC016423, BC017612, BC023969, BC027344, BC028528,
BC029722, BC030343, BC030499, BC040756, BC049349, BC049352, BC049987, BC065397, BC065403, BC066135, BC068281, BC089491, Bcar1, Bcat2, Bcdin3d, Bcl11a, Bcl11b, Bcl2l10, Bcl2l11, Bcl2l14, Bcl2l15, Bcl2l2, Bcl6b, Bcl7c, Bcl9,
Bcor, Bdh2, Bend5, Bhlhb9, Bicd1, Bicdl1, Bicdl2, Blnk, Bmerb1, Bmf, Bmpr1b, Bnc2, Bnip3, Braf-rs1, Brme1, Brsk2, Brwd3, Bsn, Bspry, Bst1, Bst2, Btbd2, Btbd6, Btla, C130031E09Rik,
C230029D21RIK, C230035I16Rik, C230037E05RIK, C230040D14, C230053D17Rik, C230062I16Rik, C230088H06Rik, C2cd4a, C330002G04Rik, C330004M20Rik, C330004P14Rik, C330020E22Rik, C430039J16Rik, C430042M11Rik, C77370, C77484, C80913, C87161, C87436, C87499, Ca13, Ca14, Ca2, Ca3, Ca4,
Cachd1, Hpca, Cacna1g, Cacna2d1, Cacnb2, Cacng6, Cacng7, Cadm3, Cadps2, Calcr, Calml4, Camkv, Camsap3, Cand2, Capn12, Capn3, Caps2, Carmil1, Casd1, Casp2, Casp9, Casq1, Cass4, Cavin4, Cbfa2t2,
Cbs, Cbx7, Ccdc102a, Ccdc112, Ccdc116, Ccdc125, Ccdc136, Ccdc137, Ccdc138, Ccdc159, Ccdc194, Ccdc28a, Ccdc28b, Ccdc38, Ccdc85a, Ccdc85b, Ccdc88c, Cckbr, Ccl9, Ccnd2, Ccne1, Ccng2, Ccno, Ccnt2, Ccsap,
Cd2, Cd24a, Cd274, Cd59a, Cd79a, Cd96, Cd99, Cdc42se2, Cdc50b, Cdh10, Cdh15, Cdh2, Cdh3, Cdh9, Cdhr5, Cdk2ap1, Cdk3, Cdk5r1, Cdk6, Cdkl1, Cdkl2, Cdkl3, Cdkl4, Cds1, Cdyl,
Cebpd, Cecr2, Celf2, Cemip2, Cend1, Cep112, Cep250, Cep43, Cep76, Cep97, Cercam, Cers6, Cfap161, Cfap300, Cfap53, Cfap77, Cftr, Cgn, Cgnl1, Cgrrf1, Chac1, Chchd1, Chd7, Chic1, Chlsn,
Chmp1b2, Chrd, Chrna5, Chrnb1, Chrnb2, Chst15, Cib2, Cimip3, Ckm, Clca4a, Cldn1, Cldn6, Cldn7, Clec12a, Clgn, Clip3, Clnk, Clps, Clstn3, Clvs2, Clybl, Cmklr2, Cmtm8, Cnih2, Cnksr1,
Cnksr3, Cnn1, Cnnm1, Cnpy1, Cnrip1, Cntn5, Cobll1, Coch, Col2a1, Colec12, Comtd1, Cops3, Coro2a, Coro7, Cpeb1, Cphx1, Cplane1, Cpne7, Cpne9, Cpsf4l, Cpsf6, Crabp2, Cracd, Cracr2b, Crct1,
Creb1, Creb3l4, Crebrf, Crisp1, Crispld1, Crnde, Crocc2, Cryba1, Csta1, Csta2, Gip, Cthrc1, Ctnnal1, Ctnnbip1, Ctps2, Ctsw, Ctxn3, Ctxnd2, Cubn, Cul4a, Cul4b, Cxcl11, Cxcl12, Cyb5a, Cyp11a1,
Ahrr, Cyp2c40, Cyp2c54, Cyp2c70, Cyp2j13, Cyp2j5, Cyp2j9, Cyp2t4, Cyp3a13, Cyp4x1, Cyria, Cysltr1, Cytl1, Cyyr1, D10Ertd638e, D130007H15RIK, D16Ertd472e, D17H6S56E-5, D330004O07Rik, D430019H16Rik, D530037H12Rik, D630023F18Rik, D630039A03Rik, D730003K21Rik, D830016K09Rik,
D830036C21Rik, D8Ertd294e, Dab1, Dab2, Dact1, Dapp1, Dbndd1, Dbp, Dclk2, Ddhd2, Ddr1, Decr1, Defa-rs10, Defb30, Dennd11, Dennd2d, Derl3, Desi2, Dgkk, Dhdh, Dhx35, Diras1, Dkk1, Dleu7, Dlg3,
Dll1, Dll3, Dll4, Dlx6, Dmac2l, Dmd, Dmrt1, Dnaaf3, Dnajb5, Dnajc28, Dnmt3a, Dnmt3b, Dnmt3bos, Dnmt3l, Doc2a, Dock4, Dock5, Dock6, Dpp6, Dppa3, Dpy19l3, Dpy19l4, Dpy30, Dpys, Drc8,
Dstn, Dtna, Dtx3l, Dtx4, Dusp3, Dusp4, DUXBL, Dvl2, Dzank1, E030030I06Rik, E030044B06Rik, E2f5, E2f8, E330022O07, Eaf2, Ebf1, Ebf4, Ebi3, Eddm13, Eea1, Eef1akmt1, Efcab10, Efna1, Efnb2, Efr3b,
EG546540, EG620532, EG666591, Egfl6, Egfl7, Egln3, Egr1, Ehmt2, Eif4e3, Elapor2, Elavl4, Ell3, Elmo1, Emid1, En2, Enc1, Eno3, Enox1, Enpp3, ENSMUSG00000068790, Entpd1, Epas1, Epb41, Epb41l4a, Epb41l5,
Epc2, Epcam, Epdr1, Epha1, Epha7, Ephx2, Erap1, Ergic1, Esrp1, Etaa1, Etfbkmt, Etnk1, Etv5, Etv6, Evc, Ext1, Eya1, Ezr, F420015M19Rik, F730043M19Rik, Faap20, Fabp7, Fam110b, Fam110c, Fam117a,
Fam131a, Fam131b, Fam13a, Fam13c, Fam169a, Fam169b, Fam184b, Fam221a, Fam236e, Fam3d, Fancl, Fap, Faxc, Fblim1, Fbp1, Fbxo36, Fbxo48, Fbxw16, Fbxw17, Fbxw19, Fbxw27, Fcer2a, Fcor, Fem1b, Fezf1,
Fgd1, Fgd4, Fgf15, Fgf17, Fgf20, Fgf5, Fgfbp1, Fgfr2, Fgfrl1, Fgg, Fggy, Fgr, Fhl1, Fhl4, Figla, Firre, Fjx1, Fkbp11, Flicr, Flvcr1, Flywch2, Fmnl2, Fmnl3, Fn1, Fn3k,
Fnd3c2, Fndc3c1, Fndc4, Fndc5, Fnip1, Fnip2, Foxa1, Foxa2, Foxj1, Foxn3, Foxp1, Foxq1, Foxr2, Fras1, Frem2, Frmd3, Frmd5, Frmd7, Fstl1, Ftcd, Fut9, Fxyd6, Fzd7, G2e3, G6pd2,
G930045G22Rik, Gabpb1, Gabra3, Gabra4, Gabrb3, Gadd45a, Gadd45g, Galnt3, Gap43, Gas2, Gask1b, Gatad1, Gatm, Gbp2, Gbp2b, Gbp3, Gbp5, Gbx2, Gclc, Gcm2, Gdap10, Gdap1l1, Rgs16, Gdf1, Gdf9,
Gdpd2, Gemin4, Gfra1, Gfra3, Ggnbp1, Ggt6, Ggta1, Ghr, Gja1, Gja3, Gjb1, Gk, Gk5, Glb1l, Glb1l2, Glcci1, Gli3, Glipr2, Glis1, Glod5, Glra2, Gm10010, Gm10128, Gm11346, Gm11961,
Gm12866, Gm16421, GM1643, Gm20558, Gm38414, Gm5086, Gm5091, Gm525, Gm52599, Gm527, Gm5458, Gm5468, Gm5533, Gm5577, Gm5820, GM6396, Gm6658, GM7050, Gm7932, Gm7972, Gm805, Gm904, GM9338, Gm94, Gm9796,
Gm9856, Gm9918, Gna14, Gnao1, Gnaq, Gnat2, Gnb4, Gnb5, Gng2, Gng4, Gnmt, Gorasp1, Gpa33, Gpc1, Gpc3, Gpd1l, Gpd2, Gpm6a, Gpm6b, Gpr137c, Gpr153, Gpr162, Gpr171, Gprasp1, Gprasp2,
Gprasp3, Gprin1, Gpsm1, Gpsm3, Gramd2b, Greb1, Grhl2, Grm6, Gsta4, Gstm1, Gstm3, Gstm6, Gstt1, Gstt2, Gtf3c4, Gtsf1, Gulp1, H3f3b, Hacd2, Hapln4, Has2, Has3, Hdac11, Hdhd3, Hebp2,
Hectd3, Hells, Herc3, Hes2, Hes3, Hes5, Hes6, Hesx1, Hexb, Hexd, Hif1a, Hipk3, Hipk4, Hivep2, Hivep3, Hjv, Hlcs, Hltf, Hmgn5, Hmmr, Hmox1, Homez, Hook1, Hormad1, Hoxb1,
Hoxb13, Hoxb7, Hoxb8, Hoxd11, Hpcal4, Hpn, Hps3, Hrtfm1, Hs6st2, Hsd11b2, Hsd17b14, Hsf2, Hsf2bp, Hspa4l, Htr1b, Htr5b, Hus1, Hyal3, Icam1, Icam4, Icam5, Icosl, Ifi47, Ifit1, Ifit2,
Ifitm1, Ifitm3, Ifitm5, Ifitm6, Ifitm7, Ifngr1, Ifngr2, Ift25, Igdcc4, Igf1, Igfbp2, Igfbpl1, Igkv4-57, Igkv4-63, Igkv4-69, Igkv4-90, Igsf1, Igsf10, Igsf23, Igsf3, Igsf9, Igtp, Il10, Il11ra1, Il13ra1,
Il17re, Il18, Il3ra, Ina, Ing2, Inka1, Inpp5d, Insl6, Insm1, Ints6, Iqank1, Irf1, Irf6, Irf8, Irgm1, Irgm2, Irs4, Irx1, Irx3, Isg15, Itga1, Itpr1, Izumo2, Jade3, Jag1,
Jag2, Jakmip2, Jph1, Jph4, Jrkl, Kat2b, Katnal2, Katnbl1, Kcnc2, Kcnd1, Kcnh1, Kcnh8, Kcnip2, Kcnip3, Kcnj3, Kcnj9, Kcnk1, Kcnmb4, Kcnmb4os2, Kcnq4, Kcnt2, Kctd11, Kctd12b, Kctd19, Kctd3,
Kdm4c, Khdc3, Khk, Kif13a, Kif1a, Kif21a, Kirrel2, Kis2, Kitl, Kl, Klc2, Klc3, Klf1, Klf15, Klf2, Klf4, Klf5, Klf7, Klhl17, Klhl23, Klhl24, Klhl7, Klhl8, Klk1b22, Kndc1,
Kng1, Kng2, Krabd5, Kras, Krt88, Krt9, KRTAP16-6, Krtcap3, Kyat3, L1Md-Tf30, L2hgdh, Lacc1, Lamtor2, Lancl2, Laptm4b, Large2, Larp1b, Lats1, Lcat, Lck, Lcn8, Lcor, Lcorl, Ldb2, Ldb3,
Ldha, Ldhb, Ldlrad3, Lef1, Lefty1, Lekr1, Letm2, Lgals12, Lgals2, Lgi2, Lgr4, Lhfpl5, Lhpp, Lifr, Lima1, Limd1, Limd2, Liph, Lix1, Lmf1, Lmln, Lmntd2, Lmo4, Lnx2, LOC14210,
LOC432852, LOC433082, LOC433524, LOC434624, LOC545174, LOC548103, LOC639968, LOC666849, LOC676870, LOC73899, Lpar2, Lpar4, Lpar6, Lratd1, Lratd2, Lrch2, Lrfn3, Lrguk, Lrig3, Lrp2, Lrrc15, Lrrc2, Lrrc3, Lrrc42, Lrrc8d,
Lrrc9, Lrrk2, Lrrn1, Lrrn2, Lrtm2, Lsm11, Lsr, Lurap1, Lypd6, Lypd6b, Lypla1, Lyzl4, Lzts2, Maco1, Macrod2, Madcam1, Magel2, Mal2, Malt1, Maml2, Man2a1, Manba, Manea, Map3k13, Map3k15,
Map3k8, Map3k9, Gckr, Map7d3, Mapk12, Mapk13, Mapk1ip1, Mapk6, Mapk8, Mapk8ip2, Mapre2, Marcks, Marveld1, Marveld2, Marveld3, Mast1, Matn3, Mbd3, Mbtd1, Mcc, Mcf2, Mcoln3, Med14, Meg3, Mei4,
Meig1, Meiob, Meioc, Meis1, Meis2, Meox1, Meox2, Mettl4, Mettl5, Mex3d, Mfap2, Mfap3l, Mga, Mgarp, MGC7817, Mgst1, Mia, Mia3, Mid1ip1, Mif, Mif-ps9, Miga1, Mip, Mipol1, Mir124-2hg,
Mir17hg, Mir205hg, Mir670hg, Mirg, Mirt1, Mllt1, Mllt10, Mlxip, Mm2pr, Mmel1, Mmp12, Mmp23, Mmp24, Mmp25, Mnd1, Mob3a, Mobp, Morc4, Mpdz, Mpp3, Mpv17l, Mrc2, Mrpl51, Ms4a10, Ms4a14,
Ms4a2, Ms4a4b, Ms4a4d, Ms4a7, Msantd3, Msx1, MSZF17, mt-Nd6, Mtcp1, Mtdh, Mthfd1l, Mthfd2l, Mtnr1b, Mtss1, Mturn, Mtus1, Muc16, Mup20, Mup4, Mup8, Musk, Mutyh, Mxd4, Mxra7, Myb,
Mycn, Myl9, Myo10, Nmi, Myo5a, Myo6, Myrf, N4bp2l1, Nalcn, Nampt, Naprt, Napsa, Nat14, Nat8, Nat8l, Nav2, Nck2, Nebl, Necab3, Nectin3, Nedd4, Nefh, Neil3, Nek5, Neurod1,
Neurod5, Neurog2, Nfe2l2, Nhlrc3, Nhs, Nipsnap1, Nit2, Nkain3, Nkapl, Nkd1, Nkx2-9, Nkx3-1, Nkx6-3, Nlgn3, Nlrc4, Nlrp9b, Nlrp9c, Nme3, Nme4, Nmnat2, Nnat, Nol10, Notch3, Notum, Npas1,
Nppa, Nr0b1, Nr1d2, Nr2f1os, Nr2f6, Tec, Nr6a1, Nras, Nrcam, Nrgn, Nrk, Nrsn1, Nrxn1, Nsd1, Nsg2, Nsmaf, Nsmf, Nt5c2, Nt5dc1, Nt5dc2, Ntaq1, Ntmt1, Nwd1, Nxn, Oaz2,
Obsl1, Ocln, Odad4, Ogfrl1, Ogn, Olfml1, Olig3, Onecut1, Ooep, Oog2, Oprl1, Optn, Or10ab4, Or11g1, Or14a258, Or14a260, Or1x2, Or2ag2b, Or2t49, Or2y10, Or4m1, Or52a20, Or52e2, Or52n5, Or5b21,
Or8d4, Or9a2, Orai3, Orc5, Otud4, Otx2, Otx2os1, P4ha3, Pabir2, Pacs1, Pacsin1, Padi6, Paip1, Pakap, Pank1, Paqr8, Parp12, Parp14, Parp16, Parp8, Parp9, Patj, Patz1, Pax3, Pax6,
Pax8, Pbx1, Pbx3, Pcbd1, Pcbp4, Pcca, Pcdh1, Pcdh18, Pcdha4, Pced1a, Pcsk1n, Pcsk4, Pde1b, Pde2a, Pde4b, Pde4d, Pde7a, Pdgfra, Pdk1, Pdk4, Pdlim1, Pdp1, Pdpn, Pdyn, Pdzd4,
Pdzk1, Pdzph1, Peg10, Peli3, Per2, Pes1, Pfkm, Pgap1, Pgghg, Pgm2, Pgpep1, Pgrmc1, Pgrmc2, Phc1, Phf10, Phf19, Phf20, Phf21a, Phf21b, Phf6, Phtf1os, Pi4k2b, Pigg, Pigw, Pik3r1,
Pik3r5, Pip4p2, Pir, Pirt, Pitx2, Piwil4, Pkib, Pak1, Pkp2, Pla2g10, Plac1, Plag1, Platr14, Platr21, Platr25, Platr7, Plcg2, Plcxd1, Plekha1, Plekha4, Plekha5, Plin5, Plk4, Pllp, Plp1,
Pls3, Plxdc2, Plxna3, Plxna4, Pm20d2, Pnisr, Pnma8a, Pnpla7, Pnrc1, Pnrc2, Pofut4, Pogk, Poglut3, Pon2, Porcn, Pou3f1, Pou3f3, Pou4f3, Pou6f1, Ppara, Ppdpf, Ppfibp2, Ppm1m, Ppp1r1b, Ppp1r9a,
Ppp2r2d, Ppp2r3a, Ppp4r4, Prdm1, Prdm12, Prdm5, Prdx5, Prkab2, Prkar2b, Prkca, Pkd2, Prkd3, Prlr, Prm1, Prmt8, Prnp, Prob1, Proc, Prodh, Prok2, Prom2, Prorp, Proser1, Prox1, Prps2,
Prr15, Prr15l, Prr19, Prrg4, Prss22, Prss41, Prss44, Prss46, Prss8, Prtg, Prune2, Psd3, Psg16, Psg19, Psma8, Psmb10, Psmb8, Psme2, Psors1c2, Pstpip2, Ptafr, Ptbp2, Ptch1, Ptch2, Ptchd1,
Ptchd4, Ptdss2, Pten, Ptger4, Ptges3l, Ptn, Ptpn13, Ptpn18, Ptpn3, Ptprg, Pwwp2a, Pwwp3b, Pxdn, Pxmp2, Pxt1, Qser1, Qtman, R74862, Rab13, Rab15, Rab19, Rab27a, Rab33a, Rab34, Rab37,
Rab3d, Rab3il1, Rabgap1l, Rad23b, Rad54b, Raet1a, Raet1b, Ralgapa2, Ralgds, Ralgps1, Ralyl, Rap1gapos, Rap1gds1, Rarres1, Rasal1, Rasgef1b, Rasgrp4, Rasl11b, Rassf2, Rassf6, Raver2, Rbks, Rbm41, Rbm43, Rbp1,
Rbpj, Rbpms2, Rcbtb2, Rccd1, Reck, Reln, Ren2, Rep15, Rerg, Resf1, Resp18, Rest, Rev1, Rfc5, Rfpl4, Rgl2, Rgs10, Rgs2, Rgs20, Rgs9bp, Rhd, Rhobtb3, Rhoq, Rhox8, Rhpn1,
Rhpn2, Rian, Ric8b, Rigi, Rims3, Riox2, Ripk2, Ripk4, Ripply1, Rnase12, Rnf122, Rnf130, Rnf135, Rnf138, Rnf141, Rnf144a, Rnf145, Rnf151, Rnf152, Rnf170, Rnf19a, Rnf34, Snurf, Rnf6, Rnls,
Ror1, Rp2, RP23-64F17.3, Rpe65, Rpgrip1, Rprm, Rps23rg1, Rps4x, Rptn, Rrad, Rragb, Rragd, Rsph4a, Rtl1, Rtp4, Rundc3b, Runx1t1, Rwdd3, Rxfp1, Rxrg, Ryr2, Ryr3, S1pr2, Sack1g, Sack1h,
Sacm1l, Sacs, Sall2, Samd9l, Sanbr, Sash1, Sash3, Satb1, Sbf2, Scaf8, Scarb2, Scg5, Scgb1c1, Scgb3a1, Scgn, Schip1, Scin, Sclt1, Scn5a, Sdr42e1, Seh1l, Sel1l3, Selenop, Sema3e, Sema4c,
Sema4d, Sema6a, Senp6, Senp8, Serinc5, Serpinb6b, Serpine2, Serpini1, Sertad4, Sestd1, Setd7, Sfmbt2, Sfrp2, Sfrp4, Sp5, Sftpd, Sfxn2, Sfxn5, Sgcg, Sgk3, Sgms1, Spp1, Sgsh, Sh2d1a, Sh2d5,
Sh3bgr, Shd, Shfl, Shisa2, Shisa3, Shisa4, SIGLEC5, Sinhcaf, Sis, Six1, Six4, Skil, Skor1, Slain1, Slc10a4, Slc15a2, Slc16a1, Slc16a11, Slc18b1, Slc1a4, Slc20a1, Slc22a20, Slc22a23, Slc22a5, Slc23a2,
Slc24a1, Slc25a1, Slc25a27, Slc25a29, Slc25a33, Slc25a43, Slc25a51, Slc27a2, Slc27a6, Slc28a1, Slc30a2, Slc30a3, Slc35d3, Slc35f1, Slc35f5, Slc37a1, Slc38a2, Sat2, Slc38a5, Slc39a10, Slc39a14, Slc39a8, Slc40a1, Slc43a1, Slc43a2, Slc44a2,
Slc45a2, Slc46a3, Slc5a1, Slc5a11, Slc5a5, Slc6a3, Slc7a3, Slc7a7, Slc7a9, Slc9a2, Slc9a7, Slc9b1, Slc9b2, Slit3, Slitrk3, Slitrk5, Sltm, Smad7, Smarca1, Smarcad1, Smarcd1, Smim10l2a, Smim48, Smim5, Smoc1,
Smo, Snai3, Snapc3, Snca, Snhg1, Snord123, Snx24, Snx29, Snx30, Snx8, Soat1, Socs2, Socs4, Sorbs2, Xdh, Sort1, Sost, Sowahb, Sox1, Sox11, Sox12, Sox21, Sox2ot, Sox4, Sp4,
Sp8, Spaca9, Spast, Spata13, Spata45, Spats1, Spats2, Spdyaos, Sphkap, Spink1, Spmip1, Spmip11, Spock2, Spon1, Spop, Spred1, Spry1, Spryd7, Spta1, Srgap3, Srl, Srpk2, Ss18l1, Ssbp2, Ssx2ip,
St6gal1, St8sia3, Stag2, Stap2, Stard10, Stard13, Stat4, Stau2, Stbd1, Stc2, Steap2, Steap3, Steep1, Stk17b, Stk26, Stx3, Stxbp1, Styk1, Styxl2, Sulf1, Sult1c2, Surf4, Suv39h1, Suv39h2, Sv2a,
Svil, Svip, Syce2, Syde2, Synpr, Sypl2, Syt11, Syt13, Syt4, Syt5, T, Taar2, Tac4, Tada1, Taf13, Taf1d, Tagln, Tagln3, Tal1, Tardbp, Tbc1d16, Tbc1d19, Tbc1d23, Tbc1d9, Tbx4,
Tbx6, Tceal1, Tceal3, Tceal6, Tcerg1l, Tcfl5, Tcn2, TCRA-V8, TCTE3, Tdg, Tdrd5, Tefm, Tek, Tesk2, Tesmin, Tet3, Tex14, Tex26, Tex55, Tfap2c, Tfap2d, Tfdp2, Tfe3, Tfec, Tff3,
Tfpi, Tgfbr1, Tgm3, Tgtp1, Thbs1, Thbs3, Thbs4, Them7, Thsd7a, Tia1, Tic1, Ticam2, Tigd5, Timp4, Tle4, Tlk1, Tlk2, Tlr5, Tmc3, Tmeff1, Tmem100, Tmem106a, Tmem123, Tmem126b, Tmem131l,
Tmem141, Tmem145, Tmem150a, Tmem184a, Tmem217, Tmem220, Tmem229a, Tmem243, Tmem252, Tmem253, Tmem254, Tmem35a, Tmem40, Tmem41a, Tmem42, Tmem47, Tmem54, Tmem74, Tmem80, Tmem82, Tmem98, Tmprss11c, Tmt1a, Tmtc1, Tnfrsf10b,
Tnfrsf19, Tnfsf11, Tnnt1, Tom1l1, Tor3a, Tox3, Tpd52, Tpi-rs4, Tpi1, Tpm3, Tppp, Trabd, Traf4, Trafd1, Trappc13, Trav3-3, Treml1, Trib2, Trim12c, Trim13, Trim14, Trim33, Trim34a, Trim36, Trim46,
Trim52, Trim63, Trim67, Trim72, Trio, Tro, Trp73, Trpm3, Tsacc, Tsc22d3, Tspan2, Tspan33, Tspan5, Tspan7, Tstd1, Ttbk2, Ttc12, Ttc21b, Ttll4, Ttn, Ttpa, Ttyh1, Ttyh3, Tuba4a, Tulp4,
Twf2, Twsg1, Txlng, Txn1, Txndc16, Txndc17, Tyro3, Ube2a, Ube2b, Ube2e1, Ube2g1, Ube2j1, Ube4bos1, Ubl3, Ubr7, Ubtd1, Ubtd2, Ucma, Ulbp1, Ulbp3, Ulk2, Upk2, Upp1, Uprt, Urah,
Urgcp, Usp25, Usp28, Usp29, Usp42, Usp44, Usp6nl, Utf1, Utp14a, Utrn, Vamp2, Vash2, Vax2os, Vcan, Vcpkmt, Vegfb, Vmn1r174, Vmn1r32, Vmn1r74, Vmn2r-ps105, Vmn2r123, Vps13a, Vrtn, Vwa2, Vwa5a,
Vwde, Vwf, Was, Wdr17, Wdr38, Wdr47, Wdr86, Wfdc2, Wipf1, Wipf3, Wnk3, Wnt5a, Wnt8a, Wrn, Wt1, Xbp1, Xist, Xkr4, Xkr5, Xlr5a, Xpo4, Xrcc4, Xrcc6, Ydjc, Ypel1,
Ypel3, Zbed3, Zbtb12, Zbtb18, Zbtb20, Zbtb25, Zbtb33, Zbtb8a, Zc2hc1a, Zc3h4, Zcchc12, Zcchc3, Zdbf2, Zdhhc13, Zdhhc24, Zdhhc9, Zeb2, Zer1, Zfand1, Zfp113, Zfp114, Zfp120, Zfp157, Zfp174, Zfp219,
Zfp235, Zfp239, Zfp275, Zfp280c, Zfp280d, Zfp281, Zfp316, Zfp318, Zfp322a, Zfp354c, Zfp358, Zfp367, Zfp40, Zfp418, Zfp428, Zfp444, Zfp459, Zfp493, Zfp518b, Zfp53, Zfp532, Zfp579, Zfp607a, Zfp608, Zfp618,
Zfp623, Zfp626, Zfp629, Zfp639, Zfp644, Zfp65, Zfp652, Zfp677, Zfp760, Zfp768, Zfp771, Zfp773, Zfp799, Zfp819, Zfp82, Zfp821, Zfp850, Zfp90, Zfp974, Zfp985, Zfpm2, Zfx, Zfyve1, Zfyve21, Zhx1,
Zhx3, Zic1, Zic2, Zic3, Zic5, Zkscan4, Zkscan6, Zmat4, Znf41-ps, Znfx1, Zpbp2, Zscan22, Zyx
